Protein phosphatase 2 modulatory subunits
Homo sapiens, HGNC gene groups

Identifier: HGNC group 1265

Members (5):
IGBP1, LCMT1, PPME1, PTPA, TIPRL
